Set: nme2
Species: Homo sapiens
Database: Harmonizome dataset GeneRIF Biological Term Annotations
Description: NME/NM23 nucleoside diphosphate kinase 2. Nucleoside diphosphate kinase (NDK) exists as a hexamer composed of 'A' (encoded by NME1) and 'B' (encoded by this gene) isoforms. Multiple alternatively spliced transcript variants have been found for this gene. Read-through transcription from the neighboring upstream gene (NME1) generates naturally-occurring transcripts (NME1-NME2) that encode a fusion protein comprised of sequence sharing identity with each individual gene product. [provided by RefSeq, Nov 2010] (NCBI Entrez Gene Database, 4831)
Set type: biological term
Association: gene-biological term associations from literature-supported statements describing functions of genes
Measurement: association by literature curation

Genes (4):
- MDM2 (MDM2 proto-oncogene)
- NME2 (NME/NM23 nucleoside diphosphate kinase 2)
- FLT3 (fms related receptor tyrosine kinase 3)
- NME1 (NME/NM23 nucleoside diphosphate kinase 1)
